# hsa-miR-3689e

Organism: Homo sapiens
Source: DIANA-TarBase v9

Targets supported by PAR-CLIP (103):
- USP53 (ubiquitin specific peptidase 53)
- LCOR (ligand dependent nuclear receptor corepressor)
- ZNF626 (zinc finger protein 626)
- PPP2R2A (protein phosphatase 2 regulatory subunit Balpha)
- FOSL2 (FOS like 2, AP-1 transcription factor subunit)
- SQOR (sulfide quinone oxidoreductase)
- XPO5 (exportin 5)
- SESN1 (sestrin 1)
- ATXN1 (ataxin 1)
- ADD1 (adducin 1)
- POLR2B (RNA polymerase II subunit B)
- ZBED5 (zinc finger BED-type containing 5)
- KPNA4 (karyopherin subunit alpha 4)
- SYNCRIP (synaptotagmin binding cytoplasmic RNA interacting protein)
- LEPROTL1 (leptin receptor overlapping transcript like 1)
- PTCH1 (patched 1)
- IPO7 (importin 7)
- NAP1L2 (nucleosome assembly protein 1 like 2)
- FRRS1 (ferric chelate reductase 1)
- ALG11 (ALG11 alpha-1,2-mannosyltransferase)
- SNAPC5 (small nuclear RNA activating complex polypeptide 5)
- MDM4 (MDM4 regulator of p53)
- MLLT3 (MLLT3 super elongation complex subunit)
- SSR3 (signal sequence receptor subunit 3)
- RPL4 (ribosomal protein L4)
- ERC1 (ELKS/RAB6-interacting/CAST family member 1)
- FMR1 (fragile X messenger ribonucleoprotein 1)
- AGPS (alkylglycerone phosphate synthase)
- INIP (INTS3 and NABP interacting protein)
- ZNF507 (zinc finger protein 507)
- PITPNB (phosphatidylinositol transfer protein beta)
- MDM2 (MDM2 proto-oncogene)
- PIK3R3 (phosphoinositide-3-kinase regulatory subunit 3)
- JMJD1C (jumonji domain containing 1C)
- ZBTB7A (zinc finger and BTB domain containing 7A)
- WDR82 (WD repeat domain 82)
- SH3GL2 (SH3 domain containing GRB2 like 2, endophilin A1)
- SPRED1 (sprouty related EVH1 domain containing 1)
- EPC2 (enhancer of polycomb 2)
- COMMD1 (copper metabolism domain containing 1)
- NFIB (nuclear factor I B)
- UBE2E1 (ubiquitin conjugating enzyme E2 E1)
- DIP2A (DIP2 acetate--CoA ligase A)
- CELF1 (CUGBP Elav-like family member 1)
- ANP32E (acidic nuclear phosphoprotein 32 family member E)
- TARDBP (TAR DNA binding protein)
- PPP1CB (protein phosphatase 1 catalytic subunit beta)
- EIF4G2 (eukaryotic translation initiation factor 4 gamma 2)
- BCOR (BCL6 corepressor)
- SENP2 (SUMO specific peptidase 2)
- PDE7A (phosphodiesterase 7A)
- XRCC4 (X-ray repair cross complementing 4)
- NF1 (neurofibromin 1)
- EIF2AK3 (eukaryotic translation initiation factor 2 alpha kinase 3)
- WDR26 (WD repeat domain 26)
- TENT2 (terminal nucleotidyltransferase 2)
- NREP (neuronal regeneration related protein)
- ZNF217 (zinc finger protein 217)
- DCLRE1A (DNA cross-link repair 1A)
- RFC1 (replication factor C subunit 1)
- PALM2AKAP2 (PALM2 and AKAP2 fusion)
- ZMYM3 (zinc finger MYM-type containing 3)
- SEPHS1 (selenophosphate synthetase 1)
- TET3 (tet methylcytosine dioxygenase 3)
- GLCCI1 (glucocorticoid induced 1)
- CDKN1A (cyclin dependent kinase inhibitor 1A)
- CEP295 (centrosomal protein 295)
- ZNF804A (zinc finger protein 804A)
- MR1 (major histocompatibility complex, class I-related)
- RAB10 (RAB10, member RAS oncogene family)
- UBQLN1 (ubiquilin 1)
- MRPS31 (mitochondrial ribosomal protein S31)
- KARS1 (lysyl-tRNA synthetase 1)
- C5orf15 (chromosome 5 open reading frame 15)
- NOL4L (nucleolar protein 4 like)
- CBX5 (chromobox 5)
- ZNF92 (zinc finger protein 92)
- LOC128125822 (uncharacterized LOC128125822)
- TNRC6B (trinucleotide repeat containing adaptor 6B)
- PCBP2 (poly(rC) binding protein 2)
- ATG12 (autophagy related 12)
- KDELR2 (KDEL endoplasmic reticulum protein retention receptor 2)
- ZNF644 (zinc finger protein 644)
- KCTD10 (potassium channel tetramerization domain containing 10)
- CCNE2 (cyclin E2)
- CD46 (CD46 molecule)
- FBN1 (fibrillin 1)
- MPV17 (mitochondrial inner membrane protein MPV17)
- EEA1 (early endosome antigen 1)
- NUP42 (nucleoporin 42)
- PSMC2 (proteasome 26S subunit, ATPase 2)
- ZC3H7A (zinc finger CCCH-type containing 7A)
- ACSL4 (acyl-CoA synthetase long chain family member 4)
- INO80D (INO80 complex subunit D)
- CBX6 (chromobox 6)
- CHD1 (chromodomain helicase DNA binding protein 1)
- ZNF37A (zinc finger protein 37A)
- KCNQ5 (potassium voltage-gated channel subfamily Q member 5)
- ITGAV (integrin subunit alpha V)
- CREBL2 (cAMP responsive element binding protein like 2)
- PSMA4 (proteasome 20S subunit alpha 4)
- RREB1 (ras responsive element binding protein 1)
- ITM2B (integral membrane protein 2B)
